Organism: Mus musculus
Source: Rat Genome Database disease ontology annotations
Evidence codes: IAGP association of genotype and phenotype; ISO sequence orthology

Genes annotated directly (2):
- Gphn (gephyrin): ISO from ClinVar PMID:25741868
- Mocs1: IAGP from MouseDO; ISO from OMIM; ISO from ClinVar PMID:12754701; 3 more

Disease: molybdenum cofactor deficiency type A
A molybdenum cofactor deficiency that has material basis in homozygous or compound heterozygous mutation in the MOCS1 gene on chromosome 6p21.
Identifier: DOID:0111164
Synonyms: combined deficiency of sulfite oxidase, xanthine dehydrogenase and aldehyde oxidase type A; MOCODA; MOCOD type A; molybdenum cofactor deficiency, complementation group A; SULFITE OXIDASE DEFICIENCY DUE TO MOLYBDENUM COFACTOR DEFICIENCY TYPE A
Parent terms: is a molybdenum cofactor deficiency
